Organism: Rattus norvegicus
Source: Rat Genome Database disease ontology annotations
Evidence codes: ISO sequence orthology

Genes annotated directly (1):
- Zbtb42 (zinc finger and BTB domain containing 42): ISO from OMIM; ISO from ClinVar PMID:25741868

Disease: lethal congenital contracture syndrome 6
A lethal congenital contracture syndrome characterized by multiple flexion and extension contractures resulting from lack of fetal movements, severe polyhydramnios, and absent stomach that has material basis in homozygous mutation in the ZBTB42 gene on chromosome 14q32.
Identifier: DOID:0061262
Synonyms: LCCS6; ZBTB42-related condition
Parent terms: is a lethal congenital contracture syndrome
